Cdk6
Mus musculus, miEAA, miRTarBase mature

microRNAs (3):
mmu-miR-107-3p, mmu-miR-195a-5p, mmu-miR-34b-5p
